Disease: Antley-Bixler syndrome
Species: Mus musculus
Database: Alliance of Genome Resources disease annotations
Description: A craniosynostosis that is characterized by radiohumeral synostosis present from the perinatal period.
Identifier: DOID:0081289
Synonyms: Antley and Bixler's syndrome; Antley-Bixler syndrome phenotype; combined partial deficiency of 17-hydroxylase and 21-hydroxylase; multisynostotic osteodysgenesis; multisynostotic osteodysgenesis with fractures; multisynostotic osteodysgenesis with long bone fractures
Parent terms: is a steroid inherited metabolic disorder; is a syndrome; is a craniosynostosis
Child terms with annotated genes: Antley-Bixler syndrome with disordered steroidogenesis (1); Antley-Bixler syndrome without disordered steroidogenesis (1)
Evidence codes: IEA electronic annotation

Associated genes (1):
- Fgfr2 (fibroblast growth factor receptor 2): implicated via orthology, IEA based on FGFR2 (Hsa)

Further genes annotated to more specific terms (1):
Por
